GO term: Derlin-1-VIMP complex
Species: Rattus norvegicus
Database: Gene Ontology annotations
Description: A protein complex containing, in mammals, Derlin-1 and VCP-interacting membrane protein (VIMP). The complex links the p97/VCP-containing ATPase complex with Derlin-1 during translocation of protein substrates from the endoplasmic reticulum to the cytosol for degradation by the cytosolic proteasome.
Identifier: GO:0036502
Synonyms: Derlin-1/VIMP complex
Parent terms: is a membrane protein complex; is a endoplasmic reticulum protein-containing complex; part of endoplasmic reticulum membrane
Aspect: cellular component
Evidence codes: IBA biological aspect of ancestor; ISO sequence orthology

Genes annotated directly (2):
- Derl1 (derlin 1): part of, ISO
- Selenos (selenoprotein S): part of, IBA; ISO
